# establishment or maintenance of cell polarity

Organism: Canis lupus familiaris
Source: Gene Ontology annotations
Aspect: biological process
Evidence codes: IBA biological aspect of ancestor; IEA electronic annotation

Any cellular process that results in the specification, formation or maintenance of anisotropic intracellular organization or cell growth patterns.

Genes annotated directly: involved in, IEA (6):
- PRICKLE1 (prickle planar cell polarity protein 1)
- PARD3 (par-3 family cell polarity regulator)
- DCHS2 (dachsous cadherin-related 2)
- CD3G (CD3 gamma subunit of T-cell receptor complex)
- DLG5 (discs large MAGUK scaffold protein 5)
- CRB1 (crumbs cell polarity complex component 1)

Genes annotated directly: involved in, IBA; IEA (7):
- KIAA1614 (KIAA1614)
- FSCN3 (fascin actin-bundling protein 3)
- PARD6A (par-6 family cell polarity regulator alpha)
- PARD6G (par-6 family cell polarity regulator gamma)
- FSCN1 (fascin actin-bundling protein 1)
- FSCN2 (fascin actin-bundling protein 2, retinal)
- PARD6B (par-6 family cell polarity regulator beta)

Genes annotated directly: involved in, IBA (12):
RHOG2, RAC3, FRYL, MRAS, SPINT2, RHOBTB1, RHOG, RAC2, ANKRD6, RAC1, RERG, FRY

Further genes annotated to more specific terms (107):
DLG3, FERMT1, TRAF3IP2, CENPA, ARL14, A0A8I3P5T9, BRSK1, AMOTL1, MOS, GPSM1, WDR1, CDK5RAP2, DLG2, PRKCI, OPHN1, RHOA, NSFL1C, HTT, MTCL1, CRB2, INSC, CRTAM, MARK2, A0A8I3P647, ARHGEF2,
INPPL1, PARVB, DLG1, DNER, RHOQ, AMOTL2, CLASP1, PAFAH1B1, RHOV, GJA1, NDC80, SPDL1, RHOU, SYNE4, SDCCAG8, DLL3, NUMA1, SCRIB, ATN1, PALS1, FAM89B, NDEL1, MISP, LRRC1, ERBIN,
SH3BP1, CDC42, HDAC3, KIF2C, STK11, SIPA1L3, MYO9A, A0A8I3P4P5, LOC483087, DCTN1, DOCK7, ANKFN1, EPHB1, RAB11FIP2, LLGL2, LOC119866928, ALPK2, RHOJ, PARVA, PARVG, LOC403934, RAB10, CCDC66, DLK1, CCL21,
PATJ, SYNJ2BP, OOEP, PHLDB2, NDE1, DLG4, LMNA, NHERF1, FBF1, CLASP2, ZW10, CKAP5, A0A8I3NJS9, AQP1, ARHGAP35, LLGL1, CAMSAP3, PKHD1, PARD3B, TAX1BP3, FRMD4B, FRMD4A, GPSM2, CCL19, PRKCZ,
DLK2, UBXN2B, NOTCH3, ARF6, LRRC7, AMOT, SAPCD2

Identifier: GO:0007163
Parent terms: is a cellular process
Child terms with annotated genes: establishment or maintenance of polarity of embryonic epithelium (1); establishment or maintenance of polarity of follicular epithelium (1); establishment of cell polarity (79); maintenance of cell polarity (4); establishment or maintenance of cytoskeleton polarity (6); establishment or maintenance of neuroblast polarity (2); establishment or maintenance of bipolar cell polarity (37); establishment or maintenance of monopolar cell polarity (9); establishment or maintenance of cell polarity regulating cell shape (3)
